Motor Cortex-cluster-SST+ C4orf26+ Layer 5-6 GABAergic Neuron
Homo sapiens, Enrichr library Azimuth 2023

Set type: marker genes of a cell type
Resource: https://azimuth.hubmapconsortium.org/

Genes (9):
- DCN (decorin)
- FBN2 (fibrillin 2)
- HGF (hepatocyte growth factor)
- KLHL14 (kelch like family member 14)
- LINGO2 (leucine rich repeat and Ig domain containing 2)
- ODAPH (odontogenesis associated phosphoprotein)
- PCDH17 (protocadherin 17)
- PDE1C (phosphodiesterase 1C)
- PLXDC2 (plexin domain containing 2)
